Organism: Homo sapiens
Source: ChEA3 tissue library, cervix
Content: genes co-expressed with the factor in samples of this tissue

Co-expressed genes (300):
LHX1, MYH16, CTSV, RSPO4, FLRT3, QRFPR, ZNF732, ARB2BP, HMGA1P1, RIPPLY2, FAM3C2P, KCNQ5, GABRA5, HMGA2, ACTG1P11, ACTG1P2, ESX1, SERPINB5, LAMA3, RGS20, GPAT2, STK24P1, NKX1-2, STEAP1B, ITGA6,
TGFA, SLITRK6, RPS26P4, DCBLD2, RAB38, MATN3, F3, PSMC1P9, MRPL30P1, S100A14, GYG1P1, ASIC2, OVOL2, LAMC2, OR2W3, PPP1R14C, ZBED2, PTBP3, GPR39, NETO1, KRT19P1, BNC1, INPP4B, MYO1B, ADGRF4,
EFNB2, HNRNPA1P8, PPIAP9, HNRNPA1P33, STEAP1, COL22A1, AC008522.1, KDF1, CDH3, CDC50B, BCRP4, BEX1, AC087762.1, TRNP1, ALDH1A3, PTHLH, EMB, BNIP3P17, PORCN, MRGPRX3, SORCS3, RP11-402P6.12, ELAVL2, CDHR1, APCDD1L,
AC005336.4, ANXA2, TSPAN1, CGB8, NAA50, FGFBP1, EVA1A, GALNT3, ALCAM, RPL7AP28, ANKRD20A10P, FBXL21P, NKX2-4, C1orf116, CST6, FST, SH2D5, CDS1, TUBAL3, LL0XNC01-221F2.2, AJAP1, OCIAD2, FERMT1, EPCAM, PNLIPRP3,
P2RY2, PHYHIPL, COL17A1, HSPE1P3, SERPINB7, FGF5, EEF1A1P1, PRR18, GYG1P3, TBX18, CTCFL, LRRC8C, RPSAP52, PRNP, ZNF878, UAP1, DSG2, GINS1, VSTM2L, BEX2, GPR180, KHSRPP1, NEFHP1, RP11-83M16.3, VAPB,
SUPT16HP1, AC079776.4, PSPC1P2, CPNE4, CLDN7, PLEK2, C14orf39, RP11-478C6.6, AC004556.1, CTSC, HNRNPA1P26, YWHAB, GCK, THBS1, ACTBL2, ARL4C, DUX4L34, CAP1, NRCAM, AD000091.3, HTR7, CYGB, PREP, NPBWR1, CDCA4,
BMS1P15, XDH, PRKCQ, CTC-454I21.3, GJB2, PDLIM1, SLBP, ALOXE3, ENOPH1, LDHAP5, BLCAP, RP11-420K14.3, WIF1, OSTF1P1, ANXA2P1, GS1-44D20.1, STK24, ARMC10P1, HTR1B, PAK2, GJB3, MICAL2, FKBP1A, YWHAZ, SERPINB2,
MBOAT2, S100A2, GPR19, RP11-1378G18.1, GPR87, TFDP1, RBM46, PCDHAC1, EIF2S1, HMGN2P31, MOB3B, TMA16P1, ITGB6, AFAP1L2, GOLT1A, PCNPP3, RMI1, TMEM125, STK39, RP11-478C6.5, SNRPFP1, NET1, GNPNAT1, FDX1P1, C18orf54,
XIRP2, DCK, CGB7, RP11-1070B7.2, FLRT2, NAA20, PTPN1, ARHGAP29, ARHGEF35, CAMK2N1, PTPRZ1, IGKV1OR-2, ARF6, PLS1, INSYN2B, METAP1, CYP24A1, TTLL11, ABCA11P, IGFBPL1, BMS1P13, RP11-665C16.9, EEF1A1P27, PLPPR5, BIK,
GSTP1, EMP1, TFPI2, PPIAL4C, HCG4, MMP1, PARP4P2, ALKBH8, BAIAP2L2, HOOK1, UBE2K, ITCH, BICD2, ARSI, BNIP3P4, ARL6, CDC42, RP11-641D5.1, CYCSP39, NDFIP2, RPL5P9, MAJIN, IFT52, CNN2P4, ANXA8,
B3GNT5, SOX15, BMAL2, TJP2, GALNT14, LNX2, ANXA3, SLC2A9, FBXO45, VEGFC, RP11-295P22.2, SERP1, TP63, ARRDC4, CAV2, FHOD3, ZNF560, CAV1, RTKN, PAQR9, FOXD1, CNTNAP3P2, TPM3, CCND1, ZNF658B,
PIP4K2C, AL109923.1, EPHB2, LAMB3, WNT7A, FAM3C, SSR3, PLXNA2, YWHAE, RP11-312J18.5, KRTAP2-3, HSD17B3, LPAR3, SLFN13, PSMD2, RP11-760D2.7, MAP3K9, ZNF518B, C7orf57, HAS2, HMCES, NIPAL1, RAP1GDS1, AC008268.2, RPL36AP15

Transcription factor: LHX6 (LIM homeobox 6)
